Organism: Xenopus tropicalis
Source: Alliance of Genome Resources disease annotations
Evidence codes: IEA electronic annotation

Associated genes (2):
- cd40lg (CD40 ligand (TNF superfamily, member 5, hyper-IgM syndrome)): implicated via orthology, IEA based on Cd40lg (Rno)
- cd40 (CD40 molecule, TNF receptor superfamily member 5): implicated via orthology, IEA based on Cd40 (Rno)

Disease: Ehrlich tumor carcinoma
A transplantable, poorly differentiated malignant tumor which appeared originally as a spontaneous breast carcinoma in a mouse. It grows in both solid and ascitic forms.
Identifier: DOID:5050
Synonyms: Ehrlich's tumor; Ehrlich's tumour; Ehrlich Ascites Tumor; Ehrlich tumour carcinoma
Parent terms: is a carcinoma; is a breast carcinoma; is a Experimental Neoplasms
